Disease: Absence of septum pellucidum
Species: Homo sapiens
Database: DisGeNET, all sources
UMLS: C0431371
Class: Congenital Abnormality

Score 0.1 to 0.3 (84):
COL4A1, COX7B, CTBP1, DAG1, DHCR24, EZH2, FKTN, FGFR1, FGFR2, GRIK2, HCCS, HNMT, NDST1, KRAS, L1CAM, LETM1, MUSK, PIGA, PIGC, CLIP1, SARS1, ST3GAL3, SSR4, EZR, WHCR,
NSD2, TUSC3, PRSS12, CRADD, HESX1, LARGE1, AIMP1, MED23, TECR, KIAA0586, PTDSS1, RXYLT1, WARS2, POMT1, KDM5B, CPLX1, B4GAT1, MAN1B1, TNIK, WASHC4, FRRS1L, PHGDH, DCPS, POMT2, PSAT1,
SLC45A1, CRBN, RSRC1, MBTPS2, FGFRL1, NDUFB11, CC2D1A, NSUN2, LINS1, FANCI, POMGNT1, CHD7, FMN2, FERRY3, RALGAPB, PIEZO2, MBOAT7, FKRP, FBXO31, EHMT1, CSPP1, ZC3H14, PGAP1, EDC3, LMAN2L,
MED25, TRAPPC9, POMK, POMGNT2, METTL23, B3GALNT2, HYLS1, KIF7, CRPPA
